Disease: hereditary sensory neuropathy type 1E
Species: Mus musculus
Database: Alliance of Genome Resources disease annotations
Description: A hereditary sensory and autonomic neuropathy type 1 characterized by adult onset of progressive peripheral sensory loss, progressive hearing impairment, and early-onset dementia that has material basis in heterozygous mutation in the DNMT1 gene on chromosome 19p13.
Identifier: DOID:0070158
Synonyms: dementia, deafness, and sensory neuropathy; DNMT1-related dementia, deafness, and sensory neuropathy; Hearing loss ankle anomalies and neurological regression-dementia; hereditary sensory and autonomic neuropathy type 1E; hereditary sensory and autonomic neuropathy type 1 with dementia and hearing loss; hereditary sensory and autonomic neuropathy, type IE
Parent terms: is a hereditary sensory and autonomic neuropathy type 1; is a dementia; is a syndrome; is a Congenital Limb Deformities; is a Deafness
Evidence codes: IEA electronic annotation

Associated genes (1):
- Dnmt1 (DNA methyltransferase 1): implicated via orthology, IEA based on DNMT1 (Hsa)
